Organism: Homo sapiens
Source: Enrichr library DepMap CRISPR GeneDependency CellLines 2023
Set type: genes whose CRISPR knockout reduces the fitness of a cancer cell line
Resource: https://depmap.org/

Genes (453):
ABHD17A ACD ACHE ACOX1 ADAT3 ADH5 AKR1B15 AKR7A3 ALDH6A1 ALX3 ANKRD39 ANKRD49 ANKRD52 ANTXRL AP1S2 AQP10 AQP7 ARMC5 ARPP19 ASH2L ATF7 ATMIN ATP23 ATP5MC1 ATP5MC2
ATP5MG ATP5PF BAP1 BARD1 BAZ1B BBLN BLTP2 BMF BOLA3 BRCA2 BRD2 BRI3 BRMS1 BTAF1 C18ORF21 C1D C1orf122 C5orf15 C6orf89 C9orf78 CACYBP CANT1 CAPG CAPZA2 CASC3
CBX1 CCDC12 CCDC43 CDC25A CDC42SE1 CDCP2 CDIN1 CEMP1 CENPO CENPP CEP131 CEP135 CEP295 CEP55 CEP85 CFAP276 CHCHD3 CHTF8 CIART CIMAP3 CIRSR CIT CLDN6 CLK2 CLN6
CNFN CNOT9 COG2 CORO6 COX5B COXFA4L2 CPAMD8 CROCC CS CTDSPL2 CUL2 CUL7 CWC25 CXADR DARS2 DEFB125 DEPDC1 DHX30 DHX35 DIDO1 DNAAF5 DNAJC19 DPCD DPH1 DPY30
DROSHA DSTN DTD1 DUXA EBPL ECRG4 EDN2 EEF1A1 EEFSEC EIF1AY EIF4H EIF5B ELK1 ENO1 ENSA ERAL1 ERGIC2 FAM25A FAR2 FARS2 FBLIM1 FCGR1A FERMT2 FLI1 FLVCR2
FOXK1 FUBP1 GAB4 GABARAP GCSH GGT1 GJA1 GLI1 GLRX3 GLS2 GLUL GNPNAT1 GOT2 GPATCH1 GPI GRAP GYG1 GZMK H2AC21 H3C1 HADHA HCFC1R1 HCN2 HDIP1 HEXIM1
HID1 HIGD2A HIKESHI HJV HK2 HLA-DRB1 HNRNPA1L2 HNRNPA3 HOXD10 HSD17B10 HSPB7 HYDIN ICMT IFITM2 IGF1R IL9R INTS4 IPMK ISCA1 ISYNA1 ITGAV ITGB5 JPT1 KCNA10 KCND3
KDM8 KDSR KIF14 KRAS KRT8 KRT85 KRTAP21-1 KRTAP4-9 KRTAP5-1 KRTAP5-3 LAGE3 LAMTOR5 LCE1F LCE2C LCE3A LCMT1 LENG1 LENG8 LIMD2 LLPH LMNA LRRC39 LSM14A LST1 MAFG
MALL MBTPS2 MCMBP MCPH1 MDM2 MEAF6 MED10 MED19 MED7 METTL1 METTL15 MGAT2 MICOS10 MIIP MIMS1 MOGS MPHOSPH6 MPPE1 MRGPRX1 MRM2 MRPL12 MRPL14 MRPL16 MRPL2 MRPL24
MRPL46 MRPL48 MRPL50 MRPL51 MRPS15 MRPS18B MRPS2 MRPS33 MRPS35 MRPS6 MRPS7 MTFMT MTIF2 MTRF1L MXRA7 MYBL2 MYG1 MYZAP NAA35 NACA2 NAMPT NCMAP NCOA4 NDE1 NDUFA1
NDUFA5 NDUFA8 NDUFB1 NDUFB5 NFE2L3 NHERF4 NIPBL NME6 NOTUM NPEPPS NPM1 NPM3 NR0B2 NR2C2AP NSMCE1 NSMCE4A NSUN4 NUDT17 NUP58 ODF1 OGA ORC3 OSBPL9 OVGP1 PALB2
PAQR6 PARS2 PC PCM1 PDCD6 PDSS1 PEX11B PEX19 PHACTR4 PHF23 PIAS4 PIGC PIGH PITPNM1 PITRM1 PLA2G4D PLEKHM1 PNKP POC1A POLR1D POLR2M POLR3D POLR3GL POTED PPA2
PPIB PPP1R14D PPP1R1A PRADC1 PRDM10 PRDX2 PRKRIP1 PRORP PRUNE1 PTMS PYURF RAD51B RANBP1 RANBP3 RBL1 RBM12 RCC1L REV3L RFWD3 RHOC RMND1 RNF168 RNF181 RNF34 RNF40
RPL13A RPL15 RPL21 RPL23A RPL35A RPL36A RPL6 RPL7L1 RPRD1B RPRD2 RPS10 RPS2 RPSA RPUSD2 RRAGC RRN3 RSPH9 RTRAF S100A14 SACK1C SAP130 SAT2 SCG5 SELENOK SERINC4
SETDB1 SKAP1 SLC25A26 SLC25A38 SLC25A41 SLC2A1 SLC6A6 SLX4 SMARCD2 SMG1 SMS SNRPA SNRPD3 SOCS5 SORT1 SPACDR SPRR1B SREK1 SRRM2 SSBP3 STAG1 STAMBP STARD7 STEEP1 STK3
STN1 SUMO2 TAGLN2 TAPBP TBL1XR1 TCERG1 TDG TDP2 TEDC1 TEFM TEN1 TEX44 THAP5 THOC6 TIMM17A TIPRL TMEM230 TMEM242 TMEM82 TMEM92 TNFRSF8 TOB1 TOR2A TPH2 TPRKB
TRIP13 TRMT10C TRNAU1AP TSEN34 TSLIG2 TSPAN11 TSPYL5 TUBB2B TUBD1 TUBE1 TUFM TWF1 TWNK TXNRD1 TYRO3 UBA5 UBE2S UBE2V1 UBE2Z UBR5 UFC1 UQCR11 USP18 UTP14A VANGL2
VOPP1 VTI1B WAC WAPL WBP4 WDR36 WDR45 WDR70 WDTC1 XRCC1 XRCC2 YIPF3 YJEFN3 YPEL1 YTHDF2 YWHAZ ZBTB12 ZC3H13 ZC3H3 ZDHHC22 ZFC3H1 ZNF107 ZNF143 ZNF577 ZNF658
ZNF69 ZNF91 ZNHIT1

Set: ES8
